cellular response to radiation
Homo sapiens, miEAA, miRPathDB GO Biological process mature

microRNAs (29):
hsa-miR-21-5p hsa-miR-182-5p hsa-miR-143-3p hsa-miR-126-3p hsa-miR-25-3p hsa-let-7c-3p hsa-miR-5681b hsa-miR-124-3p hsa-miR-29b-3p hsa-miR-422a hsa-miR-6795-5p hsa-miR-6887-5p hsa-miR-493-3p hsa-miR-30c-5p hsa-miR-223-3p hsa-let-7g-3p hsa-miR-26a-5p hsa-miR-34a-5p hsa-miR-92a-1-5p hsa-miR-503-5p hsa-miR-376c-3p hsa-miR-19a-3p hsa-miR-19b-3p hsa-miR-155-5p hsa-miR-125b-5p
hsa-miR-107 hsa-miR-543 hsa-miR-132-3p hsa-miR-663a
